Organism: Homo sapiens
Source: miEAA, GO Annotations indirect mature

microRNAs (32):
- hsa-miR-1-3p
- hsa-miR-1228-5p
- hsa-miR-1287-5p
- hsa-miR-139-3p
- hsa-miR-3135b
- hsa-miR-33b-3p
- hsa-miR-3692-5p
- hsa-miR-4269
- hsa-miR-4287
- hsa-miR-4514
- hsa-miR-4649-5p
- hsa-miR-4685-3p
- hsa-miR-4692
- hsa-miR-4706
- hsa-miR-4781-5p
- hsa-miR-486-3p
- hsa-miR-515-3p
- hsa-miR-519d-3p
- hsa-miR-519e-3p
- hsa-miR-6715b-5p
- hsa-miR-6721-5p
- hsa-miR-6729-5p
- hsa-miR-6778-3p
- hsa-miR-6791-3p
- hsa-miR-6808-5p
- hsa-miR-6825-5p
- hsa-miR-6829-3p
- hsa-miR-6836-3p
- hsa-miR-6893-5p
- hsa-miR-7106-5p
- hsa-miR-766-5p
- hsa-miR-940

microRNA set: negative regulation of neuron projection regeneration (GO:0070571)
